# thoracic adult muscle precursor cell

Organism: Drosophila melanogaster
Source: Alliance of Genome Resources curated wild-type expression

Any embryonic precursor cell of adult muscle (FBbt:00003232) that is part of some thoracic segment (FBbt:00000016).

Genes expressed here (7):
- mbc (myoblast city): (pupal stage P6, RT-PCR) PMID:22008792
- sing (singles bar): (pupal stage P6, RT-PCR) PMID:22008792
- zfh1 (Zn finger homeodomain 1): (adult stage, in situ reporter) PMID:29629869; (adult stage, immunohistochemistry) PMID:29629869
- sd (scalloped): (embryonic stage 16, immunohistochemistry) PMID:23389965; (prepupal stage P4(ii), in situ reporter) PMID:9094307
- Act88F (Actin 88F): (pupal stage P6, RT-PCR) PMID:22008792
- Mhc (Myosin heavy chain): (pupal stage P6, RT-PCR) PMID:22008792
- blow (blown fuse): (pupal stage P6, RT-PCR) PMID:22008792

Further genes annotated to more specific terms (23):
pnt, nkd, Ama, ct, Ten-a, bib, Scr, sty, kirre, vg, lms, rn, E(spl)m6-BFM, wb, mew, CG43658, pigs, mid, Rbfox1, Alk, nop5, Argk1, Nrt

Identifier: FBbt:00003233
Synonyms: adult thoracic myoblast
Parent terms: is a embryonic precursor cell of adult muscle; part of thoracic segment
Child terms with annotated genes: adepithelial cell of wing disc (23); adepithelial cell of haltere disc (2); adepithelial cell of leg disc (5)
